# nephrogenic mesenchyme morphogenesis

Organism: Rattus norvegicus
Source: Gene Ontology annotations
Aspect: biological process
Evidence codes: IEA electronic annotation; ISO sequence orthology

The process in which the anatomical structures of a nephrogenic mesenchymal tissue are generated and organized. Nephrogenic mesenchyme is the tissue made up of loosely connected mesenchymal cells in the nephron.

Genes annotated directly (2):
- Smad4 (SMAD family member 4): involved in, IEA; ISO
- Bmp7 (bone morphogenetic protein 7): involved in, IEA; ISO

Identifier: GO:0072134
Parent terms: is a kidney mesenchyme morphogenesis; part of nephrogenic mesenchyme development
